Gene list: positive regulation of crystal cell differentiation (GO:0042691)
Species: Drosophila melanogaster
Database: FlyEnrichr library GO Biological Process GeneRIF Predicted zscore
Set type: genes predicted for the term from their co-expression with genes already linked to it

Genes (41):
- sax (saxophone)
- Arp3 (Actin-related protein 3)
- cpb (capping protein beta)
- CSN6 (COP9 signalosome subunit 6)
- brn (brainiac)
- thoc5 (thoc5)
- drk (downstream of receptor kinase)
- Rae1 (Rae1)
- Eb1 (Eb1)
- CycY (Cyclin Y)
- Gcn5 (Gcn5 acetyltransferase)
- pav (pavarotti)
- sti (sticky)
- atms (antimeros)
- cos (costa)
- Dd (Dullard)
- Rab11 (Rab11)
- BubR1 (Bub1-related kinase)
- Hmr (Hybrid male rescue)
- Prp19 (Pre-RNA processing factor 19)
- ncd (non-claret disjunctional)
- Iswi (Imitation SWI)
- Rab35 (Rab35)
- BoYb (Brother of Yb)
- Arf1 (ADP ribosylation factor 1)
- Rcc1 (Regulator of chromosome condensation 1)
- U2af50 (U2 small nuclear riboprotein auxiliary factor 50)
- Gen (XPG-like endonuclease)
- Git (G protein-coupled receptor kinase interacting ArfGAP)
- asun (asunder)
- fu (fused)
- Akap200 (A kinase anchor protein 200)
- Bub3 (Bub3)
- ball (ballchen)
- tsr (twinstar)
- IntS14 (Integrator 14)
- Vps35 (Vacuolar protein sorting 35)
- Pbp49 (PSEA-binding protein 49kD)
- FLASH (FLICE-associated huge protein)
- meigo (medial glomeruli)
- Ced-12 (Ced-12)
